Disease: Congenital Hypotonia, Epilepsy, Developmental Delay, and Digital Anomalies
Species: Rattus norvegicus
Database: Rat Genome Database disease ontology annotations
Description: A syndromic neurodevelopmental disorder characterized by severe global developmental delay, impaired intellectual development with poor or absent language, significant motor disability with inability to walk, dysmorphic facial features, skeletal anomalies, and variable congenital anomalies.
Identifier: DOID:9007455
Synonyms: CHEDDA
Parent terms: is a epilepsy; is a Muscle Hypotonia; is a Developmental Disabilities
Evidence codes: ISO sequence orthology

Genes annotated directly (1):
- Atn1 (atrophin 1): ISO from OMIM; ISO from ClinVar PMID:25741868
